glutathione transferase activity
Homo sapiens, Harmonizome dataset GO Molecular Function Annotations

Catalysis of the reaction: R-X + glutathione = H-X + R-S-glutathione. R may be an aliphatic, aromatic or heterocyclic group; X may be a sulfate, nitrile or halide group. (Gene Ontology, GO_0004364)

Link: http://amigo.geneontology.org/amigo/term/GO:0004364
Set type: molecular function
Association: gene-molecular function associations from curated gene annotations
Measurement: association by literature curation

Genes (23):
- ALOX5AP (arachidonate 5-lipoxygenase activating protein)
- CLIC2 (CLIC family member 2)
- GSTA1 (glutathione S-transferase alpha 1)
- GSTA2 (glutathione S-transferase alpha 2)
- GSTA3 (glutathione S-transferase alpha 3)
- GSTA4 (glutathione S-transferase alpha 4)
- GSTA5 (glutathione S-transferase alpha 5)
- GSTK1 (glutathione S-transferase kappa 1)
- GSTM1 (glutathione S-transferase mu 1)
- GSTM2 (glutathione S-transferase mu 2)
- GSTM3 (glutathione S-transferase mu 3)
- GSTM4 (glutathione S-transferase mu 4)
- GSTM5 (glutathione S-transferase mu 5)
- GSTO1 (glutathione S-transferase omega 1)
- GSTO2 (glutathione S-transferase omega 2)
- GSTP1 (glutathione S-transferase pi 1)
- GSTT1 (glutathione S-transferase theta 1)
- GSTZ1 (glutathione S-transferase zeta 1)
- HPGDS (hematopoietic prostaglandin D synthase)
- LTC4S (leukotriene C4 synthase)
- MGST1 (microsomal glutathione S-transferase 1)
- MGST2 (microsomal glutathione S-transferase 2)
- MGST3 (microsomal glutathione S-transferase 3)
